Disease: amelogenesis imperfecta type 1F
Species: Rattus norvegicus
Database: Rat Genome Database disease ontology annotations
Description: An amelogenesis imperfecta that has material basis in homozygous mutation in the ameloblastin gene (AMBN) on chromosome 4q13.
Identifier: DOID:0110065
Synonyms: AI1F; AMBN-RELATED CONDITION; amelogenesis imperfecta, hypoplastic type 1F; amelogenesis imperfecta, hypoplastic type IF; amelogenesis imperfecta type IF
Parent terms: is a autosomal recessive disease; is a amelogenesis imperfecta
Evidence codes: ISO sequence orthology; ISS sequence or structural similarity

Genes annotated directly (2):
- Ambn (ameloblastin): ISO from OMIM; ISO from ClinVar PMID:25741868; ISS from MouseDO
- Exoc2 (exocyst complex component 2): ISO from ClinVar PMID:25741868
